Organism: Candida albicans SC5314
Source: Gene Ontology annotations
Aspect: molecular function
Evidence codes: IBA biological aspect of ancestor

Genes annotated directly (1):
- TFG1: enables, IBA

GO term: TFIIF-class transcription factor complex binding
Binding to a general RNA polymerase II transcription factor belonging to the TFIIF complex, one of the factors involved in formation of the preinitiation complex (PIC) by RNA polymerase II.
Identifier: GO:0001096
Synonyms: TFIIF-class transcription factor binding
Parent terms: is a RNA polymerase II general transcription initiation factor binding
